# USF2 (upstream transcription factor 2, c-fos interacting) (part 2 of 7)

Organism: Homo sapiens
Source: GTRD 20.06
Method: at least one ChIP-seq meta-cluster of the factor in the promoter, -1000 to +100 bp from the transcription start site

Bound genes, continued:
TMEM216, ENSG00000260057, H2AJ, GUCY1B1, LOC124900430, TMEM198B, DYNLL2, PAK4, ENSG00000226074, PROCR, METTL9, AP005482.2, ENSG00000255546, HDAC3, FANCA, CUEDC2, CRYL1, FAM114A1, ZFYVE9, TXNL4B, ERCC6, TRCG1P, PAX8, ENSG00000262222, PARP16,
STX5-DT, LAGE3, ELL2, ENSG00000227482, UPRT, GOLT1A, LOC646012, KMT5C, RAD9B, ENSG00000225264, AL035427.1, IFI35, FAM185A, ENSG00000280377, RTN3, AHI1-DT, SPCS3-AS1, ENSG00000279257, FLT4, AC015819.2, ENSG00000278942, ZNF594, CPNE4, MED24, ENSG00000279799,
SEC22C, ENSG00000278013, AKR1B1, AMOTL2, MFN1, MIR4674, ENSG00000227711, AFF4-DT, SQLE, EPAS1, IFI6, ARHGAP39, SNAP29, TUBG1, TBC1D22A, AL035250.2, PCBP4, SRRT, CDK16, KDM4B, KCNK10, SPACA5, HNRNPA3, ZFYVE21, NFAT5,
ACADL, RPL38, ULK4, AC011731.1, ENSG00000218617, CCDC186, B4GALT7, ELOVL7, SNX29, OXSR1, ARHGAP4, ZNF296, NUP62, PIGT, RESP18, PNMA8A, PARGP1, ENSG00000244513, DCP1A, CTDSPL, STK33, USP3, ASNS, LINC02722, IQGAP2,
GPR146, RNLS, KIAA0825, RHBDD3, PDE4D, ZNF513, DHFR2, ZNF230-DT, LDHAL6A, DUS1L, URAHP, ITGB2, ENSG00000215878, AC148476.1, PDE7B-AS1, EPHX2, ENSG00000184220, SOCS3-DT, CLTB, PUF60, MLF2, CALR3, AL451042.1, BCKDHA, LOC115308161,
MS4A1, ALCAM, ATP6V0A1, AC034102.6, LINC01730, AC114812.2, ETV5, ENSG00000203497, TSC22D4, CFAP99, ZNF684, ENSG00000223653, CNIH2, LINC01264, EGR4, DHFR, TNFRSF12A, Telomerase-vert, SNRPB2, ENSG00000228589, ALDH3B2, MAN1A1, UFSP1, AC083843.2, ZNRD2,
ABHD17C, TRIM29, ENSG00000275161, ZNF674-AS1, MIR4449, PRR11, SLC2A4, AZIN1, SLC25A5, ESR2, SSTR5-AS1, SLC24A1, BLOC1S4, HRH3, MATK, AC021188.1, ENSG00000259054, LOC102723335, ESRRA, LUC7L, CCR5AS, RAB3C, PKM, ZNF302, RABGGTB,
NECTIN3, BEST4, BMPR1B, ATP6V1B2, DEXI, RGS10, STAT6, TMEM255B, BAP1, TNNT2, AP4M1, MICB, GXYLT1, CTF1, LTN1, ITGB8, SOWAHD, IDUA, CACNB1, ENSG00000255207, ENSG00000282827, AMOT, SNAI1, GEMIN6, TMOD4,
XRCC4, ENSG00000257379, PRSS48, ANKRD17, PTPRN2, LOC105370103, SPIN4, ATP6V0D1, ENSG00000226330, RWDD3, ENSG00000272647, KCTD7, ENSG00000248821, KLF14, CYP1B1-AS1, ENSG00000233492, AP1M1, FAM199X, TRBV7-3, ETNK1, SVOP, ENSG00000133961, SCAMP4, PAQR3, JPX,
ZNF132, BMP1, AC010525.1, TAFAZZIN, ENSG00000259003, ZNF273, FBL, PRKG1, RN7SL336P, MAPK8, ENSG00000273129, CHAF1A, AZGP1P2, PIK3C2A, AC113615.1, ZNF516-AS1, DOLPP1, CLIP3, YWHAZ, ENSG00000246982, IMMT, FMO4, FIBP, CHST2, EIF3LP3,
SOCS7, CEBPB, AARS1, AL132801.1, MIR483, TALDO1, SCRT1, ENSG00000281938, H4C1, DDAH1, NOL6, RPP21, MAP2K3, MBTD1, PARP2, PMS2CL, GMNN, AL136982.7, POLR2D, IRF2BPL, MIR6508, PYURF, TMC7, UBE2T, ENSG00000238221,
JPT1, DDC, GPI, KLHL22, DARS2, RIMOC1, ENSG00000258674, CASP6, MAP4K3-DT, ID2, CEBPZOS, DLGAP4, AC024267.6, DPP7, LOC105370645, MICAL2, ZNF721, POLR2F, GSTCD, SNORA57, EEF1A1P45, ENSG00000258017, KCP, EPN2, TRAF4,
ZNF397, SEPTIN8, SCAF1, TMEM201, GLIPR1L1, RPS17P16, KIF2A, ENSG00000279362, PRDX2, MED12L, ARHGEF16, CDK11B, APPBP2, AC016257.1, HYLS1, DPCD, RNA5SP60, GPR162, SUGP1, AC007029.1, ENSG00000279366, ENSG00000279840, CENPB, ZFP42, RERG,
POMT1, CDH23, FBXL17, SNRPA, WDR1, ENSG00000260156, EAPP, RPSAP31, TEX29, ZBTB45, ENSG00000237004, SNORD95, POLR1B, ENSG00000267905, RAD51D, CD19, EHHADH, SEPTIN4, LIPC, THAP9, MIR5093, DKKL1, ENSG00000254732, SARDH, AGAP2-AS1,
ARFGAP3, ABCG1, MSANTD4, TRPM4, ANKRD27, ENSG00000269859, UBA2, ENSG00000278050, UBAC1, KCNJ6, NRXN1, SPATA20, TRDMT1, PRKD3, KNG1, KCMF1, ZBTB48, AC009133.4, DNM1, LINC02532, CRX, AP3B2, HERC6, MTRES1, CYP51A1,
AC084398.2, SLC35A1, FJX1, ANKRD40CL, BICD1-AS1, NSFL1C, MAST4, AL359710.1, ANKRD34C-AS1, ENSG00000224760, HPS5, RGPD8, USP10, TMEM114, LRRN2, TTC13, P4HB, ENSG00000259544, DYNC1H1, ENSG00000257767, LXN, CNN2, LRP1-AS, AC100835.1, DHDH,
PCSK4, TADA1, UFD1, LRRC40, CWH43, TSPYL4, ENSG00000251079, PINLYP, AP001469.1, TSPYL5, TSPAN5, MGAT3, MEAK7, NAAA, ATP10B, RNU6-362P, UQCRC2, ENSG00000255568, CAMK1D, PIMREG, ST3GAL5, ATN1, EMSY, ENSG00000283627, WDR17,
SOWAHC, SNX17, CCDC28A, PRDM10, SLC10A7, ZNF532, ENSG00000226133, ENSG00000219163, AL096828.2, PSMB10, SAMD4A, NUTF2, RNF13, ENSG00000236456, KLHDC2, MIR6855, DHX35, ZCCHC18, CD28, LOC124904890, PRSS56, CCDC92, LINC01634, AC092944.1, SCARB2,
RNA5SP21, REPIN1, SNHG20, AC091729.2, USP44, CDV3, ENSG00000228265, PDZD8, SKIC3, CHM, SLC38A6, ENSG00000265799, TRAJ47, KGD4, IRAK3, SP5, MAU2, POM121L2, ENSG00000262950, SPRY2, EMC1, AC027031.2, AL136501.1, PRRG1, ENSG00000246560,
PCLO, AL583722.1, ENSG00000225046, TENT4B, NSMCE2, SLC20A1, WDR24, PPARGC1A, MON1A, LEKR1, MIDN, ENSG00000274547, AC009093.6, MIR4437, MIR4435-2HG, RALGPS1, UCK2, YPEL5, ATP9B, KIF21A, MED6, ENSG00000283228, AC100830.2, ZNF91, ANO6,
KRCC1, ARHGEF37, LRRC7-AS1, PRMT5, ACSF3, GNG4, TYK2, GPAA1, SIRT3, RNF149, ZNF641, PLEKHM3, AC007375.3, HES2, CT66, LNP1, ITGA9-AS1, LARP4B, IER3IP1, WIZ, HSD17B1-AS1, METAP2, TIGD6, MIR7976, GCN1,
AL662797.1, USP27X-DT, PPAT, WDR7, TSPAN7, ANXA11, MIR6894, RPP25L, KIF6, ENSG00000267322, SLFN12L, DDIT4, LINC01819, PPP2R2A, PALS2, RBMS1, RPL15P13, PRUNE1, PAK6-AS1, MIR4659B, TPD52, BCLAF1, TIGD4, ZCCHC24, CTDP1,
ALDH1B1, ENSG00000211674, MED4, CCZ1P1, ENSG00000170919, NCLN, RN7SKP273, STAT3, SLC25A39, IFT46, ATP6V0CP3, COPRS, KCNJ2, MANBA, CAMK2N2, AP1AR, FUT8, CDCA3, ARSB, PDCD2L, CFAP161, ALDH1A2, AC005355.1, LINC01003, SLC22A11,
MYADM, TOP2B, SLC39A8, SLC13A3, WBP11, MTX3, SECTM1, B4GALT3, OIP5, CNTRL, EPM2A, HPS4, WWC3, AC008686.1, ENSG00000259053, TRIDDENT, DNAAF6, ANAPC13, LINC02391, RNF111, ENSG00000217159, ENSG00000176700, GPD1, SLC30A9, NANOS3,
ADRA2C, CDNF, RNU6-1073P, PEX19, ZNF84-DT, KCTD3, PCGF6, RRP8, SLC6A18, CDCA7P1, ATP6V0A4, AC093904.1, SLC22A15, ENSG00000254233, ANKIB1, RSPH1-DT, EML2-AS1, SLC23A2, STRN4, KDM2A, LINC02392, LINC01625, IFFO2, TENT2, ARMCX5,
AC106820.4, RAG2, IYD, SHISAL2B, LMF1, PMS1, RMND5B, COG2, ZNF329, DEF6, ZNF592, DOK1, RIOK1, CAMTA1, ZPBP2, CA5BP1, METTL6, AP000936.1, PSMB8-AS1, ENSG00000268643, CHRNE, MCTP2, RNU5F-8P, BAHD1, SERTAD3-AS1,
GLIS2-AS1, ADGRG6, COL4A2, ENSG00000235035, SIGLEC14, AL731568.1, YAE1-DT, MTARC2, BRI3, KRT7, BMP2K, SETD3, MATN1, NFKBID, RGS3, DGKZ, CCDC71L, ABALON, YIF1A, RPP14, LOC105376892, POLR2J4, TIPARP, SNAP47, MAPDA,
CHMP4C, SAR1A, GNA12, SMG5, TTC28-AS1, RHOH, PTCHD4, ZNF542P, TRAPPC3, MAP3K14, ENSG00000256028, MIR4525, MARCHF2, ARL2, AKAP8L, KLHL29, MLYCD, TMED3, LINC03009, NIP7, SNHG1, CUTC, ATG4B, AC008875.1, UBIAD1,
ENSG00000259987, KIF19, AC123912.2, AC243571.2, GGA2, CDK17, NKD1, C2orf48, MOGS, LACC1, TMED8, HYAL2, DNAI1, MCM5, NOS1, FGF14-AS2, ACVRL1, TRIM6-TRIM34, RBAK-RBAKDN, AADAT, FAM221A, RHEX, ENSG00000258186, RPS7, FAM81A,
ZNF250, ENSG00000259799, CREB3L1, ADGRG3, GNL1, RNU4ATAC, BICD2, AFG3L2, ENSG00000264093, EIF4ENIF1, FAU, ENSG00000272931, RPLP0P2, FEM1A, TTC32, ENSG00000241661, C10orf88, CYB5R5, AC022364.1, TAFA4, AC135782.3, ENSG00000253535, RUNX1T1, AC019131.1, HELQ,
CDC26, AC108002.1, NFATC3, CA11, ISY1, RAPGEF3, CFAP251, MIR298, SUOX, BMP6, AMZ2, TRMT13, ARRDC2, TPPP, NUP153, GIMAP5, ENSG00000250061, MCAM, SLC12A2-DT, CSNK1G2, AC007540.1, SPMIP6, GATA4, LINC01572, CIPC,
GOT2, GREB1, SLX4, ENSG00000261002, PEBP1, PCYT1B, FASTK, OTUB2, TOX3, ADCY10, CDK19, MSH5-SAPCD1, CKS1B, ANKRD13A, ENSG00000255254, STX1A, NRIP3, AL136376.1, ZNF510, CNOT12, PSEN2, PAQR5, CSTF3, ENSG00000235021, PTPRG,
RUFY3, MTF1, LRRIQ3, AC112236.2, ODF2, NIBAN3, MAPK1IP1L, HSD17B3-AS1, CCDC25, ZNF123P, NCK1-DT, ZNF692, HDAC4-AS1, CSTF2T, SH3BP5, TATDN1, WHAMM, HARS2, MAP3K21, KAT6A, SLC16A1P1, KHSRP, CD83, LOC102724023, BIN2,
KMT5B, ENSG00000244300, SUPT6H, SPX, CST3, AKNA, VANGL1, CEP15, DERA, ENSG00000276520, AP001922.6, NKTR, ENSG00000250299, CPSF4, IWS1, ENSG00000224647, SPAG1, SMIM14, ZNF558, KHK, RHOBTB3, NOL7, P2RY6, PEX11A, CETN2,
KEAP1, SP140L, FAM174B, EFHD1, ZNF181, MISO1, RASSF2, ENSG00000279925, PTPN1, DOT1L, PLEKHB1, ENSG00000254779, HOXA11-AS, NDEL1, PGBD2, SMCHD1, TNFSF13, AATBC, RPL13, THOC1, THBS3-AS1, LOC124906712, NFKBIB, COL19A1, FIS1,
ZNF30, POMK, CD86, SMTN, TTC19, ENSG00000188002, ENSG00000232493, SPHK2, AP003068.1, KRTAP10-4, ENSG00000260249, SNRPD3, PCNX4-DT, ZFPM1, PDPR2P, ATP1B2, PRR15, RTCA, ENSG00000279450, H2AC14, ENSG00000268400, LRCH3, SMAP2, AC005540.1, MRPS22,
ENSG00000167807, EEF1A1, AC078852.2, GTF2E1, EPN1, HDAC7, GALK2, RFX5-AS1, EIF2S3, SLC25A35, ZSCAN30, GPBP1, KCTD11, EGLN3, POLR3B, P4HA2, NSRP1, PRR18, AC106900.1, ENSG00000274259, LMAN2L, C6orf89, ENSG00000280177, DDR1, ZRANB2,
ENSG00000250727, LACTB2, RN7SKP192, SLC7A5-AS1, DUSP13B, EIF4EBP2, TRAFD1, THBS2, FXYD6, LCK, TRAPPC4, PSMB5, LINC02259, PIK3IP1, RPL7AP8, NOL11, ENSG00000259577, LOC101927450, GATAD2B, SLC39A10, CSNK1G3, ENSG00000277583, NCOR2, USP51, RGL1,
SSRP1, RNU6ATAC, SNORD43, PSMD14, ENSG00000258504, UNC5B-AS1, LGR4, AC131235.3, DGAT2-DT, MACROD1, MMS22L, RBM43, AL161638.2, AC078802.1, CCNT1, RNU7-140P, EGLN2, ENSG00000235237, ENSG00000268797, ZNF112, LINC00574, PLSCR2, RUFY2, ATP2B4, ZDHHC23,
NUDT16, HNRNPAB, C6orf15, ACYP1, ENSG00000273345, IMMP1L, AL158152.2, GLOD4, PRO1804, VAMP2, GMFG, UBN2, ENSG00000259788, PSMB6, PIK3CD, ENSG00000249679, FBXO4, PELO, LINC01750, SNORA48, RAG1, TEX2, NUDT21, DOCK7, RAMP1,
ZNF407, SFXN1, ZBTB49, SSX2IP, MT-ND5, PPP2CA, BLTP3A, LTBP2, ENSG00000256943, RBPMS, PPIG, AC061709.2, DHRS3, SMIM2-AS1, ENSG00000232603, RPL23, CLDND2, GATA1, TNFRSF6B, ENSG00000224412, ENSG00000176933, ARID5A, TAF15, HOXB1, ENSG00000253882,
HTATIP2, HMGN4, RHOT1, CLSTN1, RHOBTB2-AS1, ENSG00000245330, GBE1, ARMC12, AD000671.3, ENSG00000203307, MIER1, ENSG00000283528, NEMP2, ENSG00000269019, BAG6, SNX18, AL359397.1, TMEM203, DNAJB13, WNK3, ACBD5, SEMA3C, IFFO1, FADS6, ZNF3,
RAB10, ZNF232, PFKFB3, SLC39A14, FAM3C, MCEE, ZMIZ2, LMO4, FAM13A, PKD2L1, CHID1, DVL1, TMEM97, AF213884.3, SEC23B, NPDC1, NUDCD3, SRGAP2, MIR6720, RNU6-817P, SOCS4, RNA5SP52, TTC31, ATG101, BOLL,
QPCT, UBOX5, SPN, ENSG00000260714, ATP5MG, NEIL2, ZFP69B, PARP9, UXT, TMEM240, CBX5, LOC100287290, RHBDD1, ENSG00000258288, RBX1, SKIC8, AL139142.1, ZSCAN25, RSRP1, ENSG00000267858, TMEM72, BFSP2-AS1, GCNT2, MIR6775, NAA50,
PDCD2, KLLN, NEURL1, ZNF184, STARD6, TRIB2, UBE2I, GALNT18, PRAP1, LINC01902, NOL4L, FCHO1, FLVCR1, MIR4278, LOC100507250, B3GALNT1, ENSG00000213126, ENSG00000262420, MTCL1, SYAP1, ANLN, STK35, AC004771.4, CYP3A43, H1-3,
SPG21, TKT, MSRA, TBX6, ABHD18, ENSG00000279152, MLEC, LYRM4, CCDC14, EEF1E1, ZNF770, ST3GAL2, LSR, MALT1, AC073655.2, AC012313.7, EYA2, DHCR7-DT, LINC02526, FAHD1, PRDM15, WAS, ACOT8, MTCO3P12, DECR1,
GADL1, VPS37C, RPL8, RPN2, POLE2, NOCT, COX5B, KLC1, GASK1B, MCPH1-DT, HIST1H3B, LOC101927572, NAA50P2, MTHFSD, ENSG00000269646, FPGT, TNRC6C, SF3B1, ACOXL, MIR146B, PAIP1, UTP23, NECTIN1, GPRACR, ENSG00000236533,
ZNF664, AKAP1-DT, HEXA-AS1, FARP2, ZNF800, WDHD1, RAB6B, SLC1A5, SRCAP, ENSG00000226756, ENSG00000280400, TMTC4, MFF, ENSG00000258982, VPS13A-AS1, PPP2R3B, AC004522.3, RNU6-8, UBE3C, PHKG2, BPIFB2, MAPK8IP3, ENSG00000225969, ACE2-DT, HAUS1,
AFG1L, ENSG00000283138, ENSG00000205794, PCNP, CAPN8, TMEM246-AS1, AC008991.1, ARAP2-AS1, CCDC34, C3, ENSG00000230438, LDAF1, ENSG00000237601, WFIKKN1, AC138512.1, SLFN11, DNAJC11, NDUFB6, CREG2, TENT5B, YBEY, MBD3, ENSG00000258507, RANBP3, PDGFRB,
XYLB, SLC41A3-AS1, ENSG00000261439, NT5C3A, CEP104, UBASH3B, STIMATE, FLJ40194, AC027801.3, TGOLN2, AC211476.2, UGT1A6, ENOX2, UBE2M, LINC01353, ELP3, DPP4, ENSG00000258539, SPATA7, CLP1, PDLIM2, MIR4482, IGF2R, ZNF438, GGPS1,
CCNB1IP1, ZNF90, ENSG00000266955, PIGS, LYPLAL1, ADD3, RN7SKP130, COL1A1, LOC105374428, ENSG00000238290, RNU7-54P, LEPR, MIEN1, TMEM141, ENSG00000223813, HMCN2, PDK3, HOXC10, PPT1, PES1, MKNK1, ERGIC1, DSG2, AC104662.2, RASA4,
NUP188, ATP1B1, CDPF1, NATD1, UBE2W, EEF1G, LINC01447, HYKK, ERI3, AL021878.2, ENSG00000263963, PAGE5, PTP4A2, ENSG00000279631, SP3, PLEK, PPP2R5CP, ENSG00000259171, SEC61A2, DOK7, THAP11, MLPH, AC040169.3, FANCG, LINC01020,
CDK2AP2, APBA1, AL445490.1, SLAIN2, NLRX1, CDKN2B-AS1, MT-TT, ACP2, LINC02610, ENSG00000196295, SPTBN4, PDHX, NUP160, HACL2, NDUFAF5, ENSG00000232412, ENSG00000235214, KRABD2, PITPNB, EMP2, ATPSCKMT, C1QTNF12, ENSG00000236021, CHN1, AC084018.2,
MAP2K1, POR, NDUFV1-DT, USP32, TIMELESS, VPS13A, CFAP36, MAP3K20, Z93241.1, FAM229B, ASAH2B, MAPKAP1, ALDH5A1, FASTKD5, DNASE1, ARL6IP5, KDSR, HMSD, PTPRD-AS1, EIF2B3, RNA5SP404, LUC7L3, CELSR3, ZNF418, ARCN1,
AP5M1, NCKAP1L, CNTD1, BEND7, TSPAN3, RALY, ENSG00000263709, PCDHAC1, ENSG00000264058, PARP10, LIMD1, CYP4F12, PSMD4, IFIT3, NDUFS4, ZC3H14, ARFGEF1-DT, ATM, CNBD2, PFAS, UBA6-DT, CKS2, ZC3H6, CCPG1, ENSG00000231397,
AC013726.1, RBFA, IRF2, TAL1, DUSP11, PMP22, LOC124909376, RPL12P46, FGF11, NFATC4, ENSG00000184068, LINC01251, BDP1, FGF9, RPL35A, AC008443.4, ENSG00000270412, CPLANE1, HAUS5-DT, DCLRE1C, ENDOD1, SLC12A9, UTY, ENSG00000220378, PEPD,
ART5, GUK1, GJC1, SAXO1, DDX25, PORCN, TCOF1, SOX10, AL022724.2, ENSG00000256861, TACR1, TBC1D31, SLC2A11, CEBPD, NARS1, LRP4-AS1, PLEKHH1, ENSG00000279368, PKD1, DSEL-AS1, MAP6D1, B4GAT1-DT, LOC101927495, BCRP3, TLX2,
CALCOCO2, RN7SKP114, ENSG00000270419, FXYD5, PSMD7, TRAM2, HAGLR, TGFBR2, PICK1, USP16, ENPP4, DFFA, ORAI1, COL22A1, AC015911.2, ILK, CXorf58, SEC24B, PPIL6, DSTNP3, ABCA1, AL807757.1, AC004908.2, LINC01511, GLMP,
IL23A, SCO2, ENSG00000269547, KMT2D, MGST2, UBQLN4, MRPS30, IDH3A, TP53, RNU6-88P, SNORD60, SEPTIN2, AL359764.1, RNGTT, LONRF1, AC016773.1, GFER, DTWD1, ENSG00000251161, TRBJ2-6, ENSG00000261884, AL021578.1, EML6, TMEM156, DNAJB6,
RNU6-367P, R3HDM1, ENSG00000255966, EIF3B, LNCATV, SNX25P1, FARSB, AC034213.1, CHMP2B, ZNF66, ZRSR2, AL139099.1, LOC124903423, TLCD1, HSPA2, ANKRD26P3, ENSG00000270876, GH2, TRPV2, SPOCD1, FRA10AC1, AP001412.1, RMDN3, AL031985.3, AC010247.2,
RLF, ANKRD6, ROCK1P1, G6PD, ENSG00000251131, KPNA7, CD80, C3orf18, UBAC2-AS1, AC010551.1, ADGRL1-AS1, CSTF3-DT, NEURL3, LHFPL3, RGS12, NIPA2, BARD1, AL049796.1, POLR2K, ID1, DDX19B, WFDC1, CRLF3, MAN1B1, TRAJ35,
HSPB2-C11orf52, KCTD19, PLS3-AS1, RPS2P5, MRAS, PIPOX, MRM1, PPAN, MRPL22, MIR6892, MIR6090, COG7, IGSF3, ENSG00000269476, PTBP1, FAM47E-STBD1, SOD1P1, MIR3138, MIR924HG, YTHDF1, MAN2A2, SMIM15, KRABD3, ENSG00000262633, ENSG00000230061,
HELT, HYI-AS1, USP19, TRIM47, RBM5, AC018653.1, ENSG00000164616, CLUL1, GOT1-DT, AC004918.4, ENSG00000280394, CABIN1, TRAPPC8, ANXA7, ENSG00000249669, LILRB1, AC107884.2, NCR3, HYCC1, ZFYVE16, RRN3, RNF32-DT, KCNQ1OT1, PPID, PIAS4,
SLC35B3, CLIP4, SVIP, SEM1, SPNS2, SNORA50C, CFAP298, SSNA1, CDK5RAP2, FKBP1A, DNAL4, ENSG00000267146, MAML2, RUMY1, AHSA1, ABHD16A, VXN, PGM2, GALC, EIF4A1, DNAJB1, ZFAND3-DT, SLC66A2, SDHAP2, GPT2,
PAX6, LRRN1, LINC01523, ENSG00000216775, OPN5, PEBP4, SEC61B, SCAF11, ENSG00000261868, IGFL4, ZNF22, TOMM5, PCDH12, LINC01756, ATP6AP1, NUP37, CRELD2, BEND6, INTS14, ZNF700, RN7SL697P, SSU72-AS1, ENSG00000268133, ZNF667, ENSG00000250129,
TBC1D10A, CISD3, HPSE, F12, CDC20-DT, USP39, PRP4K, SFT2D1, CES3, ACO2, BCRP7, LARP4, DDX17, CDSN, SELENBP1, BMPR2, ASPNAT, ENSG00000259315, HK2-DT, AL008733.1, ATP6V1E2, GRK4, EMC10, POMP, PDE3B,
ENSG00000279809, RNF217-AS1, AC091564.2, IGLV2-23, DZIP3, ENSG00000229647, NFIB-AS1, SNORA14B, GTPBP2, GGNBP2, UBE2S, SLC36A1, CROCCP3, SLC61A1, NUDT19, PIP5KL1, EGFLAM-AS2, MIR4425, TMEM94, RIOK2, ENHO, RPL7AP83, IGLV3-19, CDH24, MIR3139,
MIR4444-2, PRADC1, CASP4, C2orf68, HSP90AB1, SEPTIN9-DT, NGFR, ENSG00000248101, LOC124900294, MASTL, TTC21A, TAP1, ZNF761, RABEP1, LENG9, ECPAS, LSM7, CARHSP1-DT, IER5L, C5orf24, ENSG00000248444, ZMYND11, ENSG00000235151, HOXD11, MIR3909,
ENSG00000258615, PFKP-DT, ANKRD12, RNF43, RO60, CYB5B, AC087752.3, ENSG00000229931, EBPL, HSPA14, LGMN, AC133550.3, NOG, UCHL5, RAD23B, ENSG00000251550, MIR4756, NDUFAF4, GCKR, MTM1, USP24, HEATR1, AGPAT1, PIP4K2A, OR51C1,
NFIX, GPHRA, ZCCHC9, AC011481.1, CHRAC1, DLG3, LINC02361, AL354813.1, ENSG00000271853, MINK1, CFAP126, DDX39A, SATL1, CDKAL1, MTMR9, MEGF8, TMPRSS4, CFL2, ALG12, ENSG00000267472, DLL3, DOP1B, AL034548.1, RAB11FIP4, CCN5,
PIGU, REEP3, UNC13B, GRIK5, ENSG00000263212, MIR668, HDAC11-AS1, PHPT1, PLEC, GHET1, CRYBA2, ZNF200, CLBA1, MED15, CTSV, LMAN1L, AP006623.1, CAPN1, IQCB1, SPATA4, SGSM1, MAPRE1, ENSG00000267446, AC010335.1, NCOA2,
EPB41, AL137060.3, HCFC1R1, ACVR2A, TRAPPC1, GFM1, ABCA12, RPLP1, AL356441.1, CALY, STIP1, RFX2, TMEM160, ENSG00000267552, NPY5R, AC016831.1, ENSG00000275908, H2AC25, AC021491.1, KCNQ5, CBLN3, ENSG00000230005, AL161772.1, RADIL, HLF,
PNPLA8, GIPR, VN1R103P, NCOA1, FRAT2, PKN2, LAPTM5, NAPA, ENSG00000224467, PNKD, RBM15, DYNLRB1, INIP, FRMD4A, KARS1, AMD1, NDUFA3, MT-TQ, PRDM11, IL4R, ENSG00000237646, GSR, AHCYL1, POLR3F, MIR1180,
NRDC, TTLL6, RNA5SP493, GLI1, HES1, ADTRP, KBTBD8, CEP68, GM2A, CROCC, PALM2AKAP2, VTI1A, CHAF1B, IZUMO4, AC093424.1, AL356740.2, PTPRU, BICD1, ICA1L, SAT1, PLEKHA7, PPIAP46, ZNF615, DES, CYP2W1,
AC012676.3, AP001453.1, HOMER2, ADORA1, EDA2R, ENSG00000272205, MYO1E, SKA3, A1BG-AS1, SETD1A, ENSG00000237298, GRIK1-AS3, LOC124904695, NPY1R, ZNF487, ENSG00000276087, ZNF551, ACSL6, ENSG00000271680, GTF2H1, NME5, PANK1, ENSG00000280890, ENSG00000196205, UBE2Q2,
ADSS1, NEK6, ROR1, CFAP57, TOB1-AS1, AC112907.3, PDX1, CR1, PRELID1, ZNF324, MIR223HG, TRBV5-1, AL353708.1, MYDGF, ENSG00000266844, C8orf82, SDC2, AC119427.1, RUSC2, ZNF14, ENSG00000176882, WRNIP1, NES, PLPP7, RNF169,
MT1X, SLC25A30, ENSG00000260033, ACTB, LYSET, ZBTB5, MIR3912, GOPC, ZNF383, TIGD5, SLC20A2, MANEA, SIRT1, RPL29, PGM2L1, HGH1, ZW10, EED, RTEL1-TNFRSF6B, PPP1R35, TOR1B, PEF1, C1orf53, ARFGAP2, AC002456.1,
ANGPTL4, ZNF616, DNAJC17, STK38, THUMPD3-AS1, MIR5087, ST13, GAB1, GSTA4, OGFOD1, ZC3H3, MIRLET7I, TAF5, ST6GALNAC2P1, SLC66A1LP, SUV39H1, PCLAF, RPS14, ENSG00000259943, CCAR2, NCAPD3, CLSTN3, AC004702.1, FLVCR1-DT, TMEM42,
LIMD2, ZNF547, ZNF41, LINC02434, ENSG00000272195, MIR1262, TPI1, ENSG00000267658, RNU2-17P, JARID2-AS1, GRIN2A, TMEM102, TRA2A, SYPL1, LINC02266, LINC02987, SETD4, TGFBRAP1, ZNF576, SULT1C2, AL450344.1, AC009495.2, DDX55P1, ENSG00000278997, FBXL15,
PTPRD, SPOCK1, IRAK2, MAPT, TDRD9, CENATAC, SMAD6, RALGAPB, EML4, RN7SL429P, FKBP3, GRM1, EMC6, FKTN-AS1, LNPEP, LINC01910, H3P41, PRCC, RASAL3, LTV1, ZNF773, ZDHHC20, AC012615.4, PCYT2, TCF19,
PEX26, PRAME, SUPT3H, MACROD2, ELMOD3, TSLIG2, SLC2A9, ARK2N, PHF19, ENSG00000233255, LOC100419318, AC015726.2, NCR3LG1, GAS2L3, TOM1L2, CCZ1B, TAF13, INPP5F, IRF9, FAM50A, RILP, PSMG1, TICAM2, FAM120AOS, ENSG00000230658,
ENSG00000276210, ENSG00000260007, FZD4, GLIPR2, H2AC6, CPT2, ATAD5, SLC37A3, SF1, LOC100288001, ENSG00000236153, ZNF688, ENSG00000226964, UGCG, RBM14, SART1, SNORD1A, ENSG00000280440, EMG1, DHRS4L1, ESAM, RAB4A, EFNB2, COL17A1, NPC2,
AC004233.2, AC022916.1, MOV10L1, C8orf44, AIP, ENSG00000270344, DTX3L, ANKRD24, HS6ST1, ALG5, ALG1L10P, ATAD3C, NDUFB2, GPA33, KCNIP2-AS1, CDKN1C, CENPS, SYVN1, SLC7A2, PDE1B, ADAMTS18, SLC38A10, ENSG00000225098, WDR11-DT, MEI1,
TRAPPC10, SNCA-AS1, ENSG00000250432, ENSG00000265982, RN7SL546P, JMJD6, ENSG00000237753, PPP1R3C, RNPS1, SHARPIN, RAB30, LOC105372710, AQP11, ENSG00000274760, TOMM70, MIR550A2, ANKRD23, SLC4A5, MAX-AS1, ACY3, LOC124904795, AVPR1A, IDH1, TET3, MYD88,
LINC01255, NIT2, TRPM1, AL442071.1, TGDS, ZFP3, SMURF2, HHATL, RAPGEF2, RNF123, SORL1, XNDC1N, ENSG00000271991, ENSG00000261487, AC009061.1, PIK3R2, ANKRD20A8P, ENSG00000250282, EEF2, AC007663.3, CFAP299, SLC16A13, AC010205.1, NUDT1, AC105935.2,
RN7SKP153, RNASEK-C17orf49, ZNF189, GSX2, GRINA, BNIP3, OGFOD2, NUSAP1, TRMT10C, WDR27, STRBP, ARSG, HECTD1, CCNA1, AKT2, SLC35F2, BEX4, CD164L2, TXLNA, ZMYM1, DUT-AS1, YWHAG, DYNC2H1, RNF25, S100A3,
ENSG00000220871, MANEAL, FBXL19-AS1, SIGLEC17P, SYT13, SUGT1P3, KIAA2013P1, TSC22D1, AC118755.1, ANKS6, TBC1D3P5, ENSG00000111671, RIC1, REC8, LINC01815, JUN, SRSF8, HNRNPDL, ASL, MKLN1-AS, RPS6KA1, ENSG00000223473, SLC44A1, ENSG00000267986, BMS1P4-AGAP5,
ENSG00000246889, AC104071.1, SQOR, VPS16, SHF, ENSG00000273432, ZNF215, APOBEC3B, SRSF10, AL606970.1, LINC01623, FIZ1, GORASP2, H1-10, KLHDC8A, NPHP3, DNAJB12, PITRM1, MKRN2, HSD11B1L, PYGB, PACS2, SRGAP1, FOXO4, FADS3,
HMGN3, DCAF1, MAP3K6, MIR4507, CCNT2, ENSG00000283515, DRD1, VPS4A, COQ8B, HFE, COL15A1, MET, ARID3B, RASSF1, ALDH7A1, ANKRD46, PNISR, CFAP77, FGF18, CFAP97D2, TCEA2, FRG1, ATP6V1B1-AS1, MNAT1, HABP4,
LOC339685, DEK, ADAMTS7P4, FAM161A, RPS21, COA5, COA6, RNU11, H2AZ2-DT, RPAP1, LENG8, GNA15-DT, YPEL2, CREM, MRPL33, CTNNA1-AS1, ZFP36L1, JAZF1, TONSL, NDUFAF3, USP42, POFUT2, BUB3, ENSG00000258465, NHLRC2,
RAD18, BBLN, NCOA6, AC087164.1, GFOD1, RCN2, TRMT112, AAMP, C1orf52, ENSG00000227541, SIGLEC5, NPHP4, YWHAH, ZSCAN29, VAMP3, HECA, ENSG00000279204, RGS7, ENSG00000235669, DNAJC5, NSD1, NDUFA11, ZSCAN32, ANKRD2, DUSP14,
AKIRIN2, PAGE2, CCDC138, THAP12P3, UQCR10, POU3F1, SAMTOR, CTSF, PIWIL2, PRRG2, ZFP91, RAB14, PPP2R3C, DMTN, DDI2, MIR6089, CNOT9, ABCC11, ITPRIPL1, AL645941.3, MRPS27, MIR4322, SHKBP1, ENSG00000223398, NDUFA6,
CCL3-AS1, SNX12, COXFA4L3, ENSG00000188086, PIAS1, DYNLT4, ARPC4-TTLL3, HYOU1, NBPF25P, AC012150.1, ABAT, TEX26-AS2, DDX18, AC096920.1, IBA57, PLEKHM1P1, PRXL2B, VRK1, GOLGA7B, YIPF5, CPNE3, APOBEC3G, DNAH7, NEK2, AHDC1,
ENSG00000250244, CBFA2T3, AC025437.4, ODF2L, CCT4, TSEN2, EXOC4, RNF207, ASPHD1, SYNE3-AS1, SHFL, DPYSL3, ENSG00000158169, ENSG00000279259, RNFT2, GZF1, MIR3154, CCDC106, TNNT1, ATF6B, AIDA, ENSG00000271192, BEND5, LYRM7, MOB1A,
TPM1, VIM-AS1, ENSG00000228015, IL12RB2, KIAA0753, PNMA1, TBCCD1, PITPNM1, TBC1D1, ENSG00000218283, RPL7AP81, AL139384.2, ZNF888, ARB2A, CBY1, ARF3, LINC02169, APBA3, S1PR2, ENPP3, PLA2G7, DIP2A, PVT1, ACBD4, ENSG00000283299,
EIF1AD, SIRT2, BBS7-DT, ENSG00000226803, PKNOX1, GGCT, KIF18A, ENSG00000254973, ZNF43, PSD4, PRRT3, GPNMB, RNU6-563P, RNY4, RN7SL454P, MT-TH, FCRLB, MAX, RUSC1-AS1, ALG8, PRODHLP, OSBPL1A, MIR5091, ENSG00000280161, ITGA2B,
DEDD, PDE3A, GMIP, ZNF490, LOC105371430, OAT, TSC1, ENSG00000276949, MIAT, CDC7, ADAM11, MOB4, NAXE, SCARA5, RELCH, LINC00654, THUMPD3, CFAP119, CEACAM6, AC090527.3, RETREG1, PRPF38A, FEN1, BLOC1S1, SHOC2,
DPP8, PRMT2IP, FAM86B3P, UBE2E3, ENSG00000231976, WASHC2A, TMEM70, KLF7, CHPT1, ZNF264, AC005005.3, GUSB, IGHV1-3, IRF2-DT, ENSG00000236054, RNU2-16P, BEST3, CCND3, ATE1, SLC45A1, EFCAB14, ISG20L2, RUSC1, SLC67A1-AS, RAB8B,
ENSG00000279019, PLAGL2, WDR13, PI4K2B, RNA5SP490, WT1, RTCB, NFATC2IP, USHBP1, ENSG00000255949, GPANK1, SLC7A11, SLCO4C1, VKORC1, AKAP10, ENSG00000229093, ESS2, WASHC4, OSR2, SUV39H2, BX470209.1, EXOC6B, RAD54B, DUSP10, ZSCAN10,
QRSL1, VCL, METTL26, DBNL, NBR1, UBE2D2, ATF4, GART, H2AC12, ARMC6, NSUN3, VWA1, NOTUM, RPL21P18, SMARCE1, POT1, AL136985.2, PSORS1C1, GPATCH11, RDH13, OR1X5P, RPL3, SEPTIN7P13, RN7SL698P, AL035420.3,
DDX11, LOC105371789, DPP9-AS1, MIR760, BLOC1S5, SS18, HSDL1, CEP97, AC079305.1, TOMM34, MIS18BP1, ZNF232-AS1, PHAX, LOC124904917, RFK, ENSG00000280155, LINC01852, LINC02268, ENSG00000224579, ABHD10, GCHFR, EPHA2, ENSG00000258114, TEX30, AC002384.1,
RHOBTB2, WDR26, ZNF484, LINC00656, AC114489.1, ENSG00000281348, SNX3, OSGIN2, RGS9, ARHGAP17, CLTCL1, LIPT2, SNORD25, PRMT6, NDUFC1, LCP1, AL391097.1, CRNN, MTMR4, RPS2P39, MCM10, COMMD6, LOC101928965, FGFR3P2, VKORC1L1,
E2F8, ENSG00000261471, LIPG, MGAT2, FAM86GP, CCNE1, CAPNS1, TMEM127, CCDC78, SERBP1, FTX, RERGL, MLLT3, IRS2, ARF1, RNA5SP456, AC103563.2, ATP5MC1, AL357673.2, ENSG00000256292, ENSG00000277108, MILIP, MCL1, HAUS8, AGTRAP,
NUDT7, SERTAD3, POLR1H, PPP6C, TRMT10B, PAXBP1-AS1, MTCP1, ENSG00000259712, AC008572.1, ZNF805, TTLL5, ENSG00000259308, AC231533.1, LDHB, UBAP2L, ENSG00000254027, SYNC, ENSG00000248996, KCNH1, NIPAL3, ENSG00000260608, ANKFY1, SHROOM1, FERMT3, ARLN,
ZNF394, MBD1, ENSG00000272057, SURF4, TLN1, PLSCR1, LINC01124, HEXIM1, PPP1R18, RALB, FAM89A, XRN2, AGO3, PLXNC1, IL17RC, CHML, ATP6AP1-DT, SLC66A3, ZNF358, CRB3, AC012307.1, GHRHR, NADSYN1, STAMBP, AC008632.1,
RBM4B, AC084809.1, ENSG00000259827, TRMT61B, EGFL7, AC012555.2, AP002433.1, Z94721.1, AJ003147.2, DCAF15, MIX23, CKMT2, AC010327.5, GPR78, LYPD6, AC115618.1, CRY2, AC011840.4, LINC02243, BEX1, ANKRD13C, KCNJ11, PER2, RNASEH2A, TEX48
